# regulation of map kinase activity

Organism: Homo sapiens
Source: Harmonizome dataset GO Biological Process Annotations 2015
Set type: biological process

Any process that modulates the frequency, rate or extent of MAP kinase activity. (Gene Ontology, GO_0043405)

Genes (286):
ADAM8, ADIPOQ, ADORA2B, ADRA2A, ADRA2B, ADRA2C, AIDA, AJUBA, ALK, APOE, AVPI1, AXIN1, BIRC7, BMP2, BMP4, BMP7, C1QTNF2, C5, C5AR1, CAV1, CAV3, CBLC, CCL19, CD24, CD300A,
CD40, CD74, CD81, CDK1, CDK12, CRIPTO, CSK, CSPG4, CXCR4, DAB2, DAB2IP, DAXX, DBNL, DIRAS1, DIRAS2, DNAJA1, DRD4, DUSP1, DUSP10, DUSP14, DUSP16, DUSP18, DUSP19, DUSP2, DUSP21,
DUSP22, DUSP3, DUSP4, DUSP5, DUSP6, DUSP7, DUSP8, DUSP9, DVL2, DVL3, EDN1, EDN3, EFNA1, EGF, EGFR, ELANE, EPGN, EPHA4, ERBB2, ERCC6, EREG, ERP29, EZH2, FCER1A, FGF1,
FGF10, FGF16, FGF18, FGF2, FGFR1, FLT1, FLT3, FPR1, FRS2, FZD10, FZD4, FZD5, FZD8, GAB1, GBA1, GH1, GHR, GHRL, GNG3, GPS1, GPS2, GRM1, GRM4, GSK3B, GSTP1,
HACD3, HGF, HGS, HIPK3, HMGCR, HRAS, HTR2A, HTR2B, HYAL2, IKBKG, IL1B, IL1RN, ILK, INPP5K, INSR, IQGAP3, IRAK1, IRAK2, IRAK3, ITGA1, KIT, KITLG, KRAS, LAX1, LPAR1,
LPAR2, LPAR3, LRRK2, LYN, MADD, MAGED1, MAGI3, MAP2K1, MAP2K2, MAP2K3, MAP2K4, MAP2K5, MAP2K6, MAP2K7, MAP3K1, MAP3K10, MAP3K11, MAP3K14, MAP3K2, MAP3K20, MAP3K21, MAP3K3, MAP3K4, MAP3K5, MAP3K6,
MAP3K7, MAP3K9, MAP4K1, MAP4K2, MAP4K5, MAPK1, MAPK10, MAPK11, MAPK14, MAPK3, MAPK8IP1, MAPK8IP3, MAPKAPK2, MAPKAPK3, MAPKAPK5, MBIP, MDFI, MDFIC, MEF2C, MET, MIF, MOS, MST1R, MUC20, MUL1,
NEK1, NEK10, NF1, NOD1, NOD2, NOX4, NTF3, NTRK3, NUP62, P2RX7, PAK1, PAK3, PAQR3, PDCD10, PDCD4, PDE5A, PDE6G, PDE6H, PDGFA, PDGFB, PDGFRB, PIK3CB, PIK3CG, PIK3R5, PIK3R6,
PKN1, PLA2G1B, PLCE1, PPEF2, PPP2CA, PPP2R1A, PRKAA1, PRKCA, PRKCD, PROK1, PROK2, PSEN1, PTK2B, PTPN1, PTPN11, PTPN6, PTPRJ, PXN, RASGRP1, RGS14, RGS2, RGS3, RGS4, RIPK1, RIPK2,
RPS27A, S100A12, S1PR2, SAA1, SASH1, SBK2, SERPINB3, SFRP1, SFRP2, SFRP5, SHC1, SHC2, SMPD1, SNF8, SOD1, SORL1, SPAG9, SPRED1, SPRED2, SPRED3, SPRY1, SPRY2, SPRY4, SRC, STK38,
SYK, TAB1, TAB2, TAB3, TAOK3, TENM1, TGFA, TGFB1, TGFB3, THBS1, TLR4, TLR6, TLR9, TNF, TNFRSF11A, TNFSF11, TNXB, TP73, TPD52L1, TRAF2, TRAF6, TRIB1, TRIB2, TRIB3, TSC2,
TSG101, UBA52, UBB, UBC, UCHL1, VANGL2, VEGFA, WNT5A, WNT7B, ZEB2, ZNF675

Link: http://amigo.geneontology.org/amigo/term/GO:0043405
